G protein-coupled serotonin receptor signaling pathway
Drosophila melanogaster, Gene Ontology annotations

The series of molecular signals generated as a consequence of a G protein-coupled serotonin receptor binding to one of its physiological ligands.

Identifier: GO:0098664
Synonyms: G-protein coupled serotonin receptor signaling pathway
Parent terms: is a G protein-coupled receptor signaling pathway
Child terms with annotated genes: adenylate cyclase-inhibiting serotonin receptor signaling pathway (2); phospholipase C-activating serotonin receptor signaling pathway (2)
Aspect: biological process
Evidence codes: IEA electronic annotation

Genes annotated directly: involved in, IEA (6):
5-HT7, Dop1R1, TyrR, 5-HT2A, 5-HT2B, TyrRII

Further genes annotated to more specific terms (2):
5-HT1A 5-HT1B
